Organism: Homo sapiens
Source: miEAA, NPInter precursor

microRNAs (1):
- hsa-mir-24-1

microRNA set: SRRM1
